Organism: Homo sapiens
Source: Harmonizome dataset CTD Gene-Disease Associations
Set type: disease
Association: gene-disease associations by manual literature curation
Measurement: association by literature curation

Genes (9):
- CASP3 (caspase 3)
- NOS1 (nitric oxide synthase 1)
- TNF (tumor necrosis factor)
- FOS (Fos proto-oncogene, AP-1 transcription factor subunit)
- CALCA (calcitonin related polypeptide alpha)
- IL1B (interleukin 1 beta)
- VEGFA (vascular endothelial growth factor A)
- CTNNB1 (catenin beta 1)
- IL6 (interleukin 6)

Set: Cluster Headache
A type of headache characterized by repeated attacks of unilateral pain lasting 15 to 180 minutes and associated with local autonomic signs. (Human Phenotype Ontology, HP_0012199)
Link: http://ctdbase.org/detail.go?type=disease&acc=MESH:D003027
